Organism: Caenorhabditis elegans
Source: WormBase phenotype annotations

Genes whose perturbation gives this phenotype (4):
- aspm-1 (Calponin-homology (CH) domain-containing protein): (RNAi) WBPaper00032910
- lin-5 (Spindle apparatus protein lin-5): (RNAi) WBPaper00032910
- cmd-1 (Calmodulin;EF-hand domain-containing protein): (RNAi) WBPaper00032910
- unc-116 (Kinesin heavy chain): (RNAi) WBPaper00025176

Phenotype: meiotic spindle rotation defective
Cells undergoing meiosis exhibit defects in the rotation of the meiotic spindle.
Identifier: WBPhenotype:0001870
Parent terms: is a meiotic spindle defective
